microRNA set: Bortezomib
Species: Homo sapiens
Database: miEAA, SM2miR mature

microRNAs (3):
hsa-miR-122-5p, hsa-miR-15a-5p, hsa-miR-16-5p
